core promoter sequence-specific DNA binding (GO:0001046)
Danio rerio, FishEnrichr library GO Molecular Function 2018

Set type: genes annotated to a Gene Ontology molecular function

Genes (20):
- mier2 (mesoderm induction early response 1, family member 2)
- taf1b (TATA box binding protein (Tbp)-associated factor, RNA polymerase I, B)
- wbp2 (WW domain binding protein 2)
- nrf1 (nuclear respiratory factor 1)
- meox1 (mesenchyme homeobox 1)
- tbpl1 (TBP-like 1)
- mier1b (mesoderm induction early response 1b, transcriptional regulator)
- tbp (TATA box binding protein)
- mta3 (metastasis associated 1 family, member 3)
- tbpl2 (TATA box binding protein like 2)
- mier3a (mesoderm induction early response 1, family member 3 a)
- mier1a (mesoderm induction early response 1a, transcriptional regulator)
- znf750 (zinc finger protein 750)
- nrip1b (nuclear receptor interacting protein 1b)
- sars1 (seryl-tRNA synthetase 1)
- nrip1a (nuclear receptor interacting protein 1a)
- mier3b (mesoderm induction early response 1, family member 3 b)
- wbp2nl (WBP2 N-terminal like)
- mta2 (metastasis associated 1 family, member 2)
- mta1 (metastasis associated 1)
